autosomal recessive distal hereditary motor neuronopathy 11
Homo sapiens, Rat Genome Database disease ontology annotations

A disease characterized by onset of slowly progressive distal muscle weakness and atrophy and spasticity of the lower limbs in the first decade of life. Caused by homozygous mutation in the RTN2 gene on chromosome 19q13.

Identifier: DOID:9008910
Synonyms: distal hereditary motor neuronopathy, autosomal recessive 11, with spasticity; HMNR11
Parent terms: is a autosomal recessive distal hereditary motor neuronopathy
Evidence codes: IAGP association of genotype and phenotype

Genes annotated directly (1):
- RTN2 (reticulon 2): IAGP from ClinVar; IAGP from OMIM
